# acyltransferase activity

Organism: Dictyostelium discoideum
Source: Gene Ontology annotations
Aspect: molecular function
Further genes annotated only to more specific terms: 329
Evidence codes: IBA biological aspect of ancestor; IEA electronic annotation

Catalysis of the transfer of an acyl group from one compound (donor) to another (acceptor).

Genes annotated directly (4):
- DDB_G0269848 (hypothetical protein): enables, IEA; IBA
- DDB_G0278541 (membrane bound O-acyl transferase family protein): enables, IBA
- DDB_G0288523 (hypothetical protein): enables, IEA; IBA
- DDB_G0288599 (membrane bound O-acyl transferase family protein): enables, IBA

Genes annotated directly: enables, IEA (67):
bkdC cutA DDB_G0269588 DDB_G0271544 DDB_G0274339 DDB_G0274871 DDB_G0274969 DDB_G0275269 DDB_G0278239 DDB_G0279277 DDB_G0279395 DDB_G0283039 DDB_G0284011 DDB_G0284603 DDB_G0287501 DDB_G0287729 DDB_G0288863 DDB_G0289081 DDB_G0291187 DDB_G0291332 DDB_G0293930 hgsA odhB pdhC pdhX
pigW pks10 pks13 pks14 pks15 pks16 pks17 pks18 pks19 pks2 pks21 pks22 pks23 pks24 pks25 pks26 pks27 pks28 pks29 pks3 pks30 pks31 pks32 pks33 pks34
pks35 pks36 pks38 pks39 pks40 pks41 pks42 pks44 pks45 pks5 pks6 pks7 pks8 pks9 stlA stlB taz

Identifier: GO:0016746
Synonyms: transferase activity, transferring acyl groups
Parent terms: is a transferase activity
Child terms with annotated genes: acyltransferase activity, transferring groups other than amino-acyl groups (215); aminoacyltransferase activity (164); acyltransferase activity, acyl groups converted into alkyl on transfer (10); amino acid acyltransferase activity (2)
